Organism: Homo sapiens
Source: Harmonizome dataset CTD Gene-Chemical Interactions
Set type: chemical
Association: gene-chemical associations by manual literature curation
Measurement: association by literature curation

Genes (10):
- CASP3 (caspase 3)
- CASP10 (caspase 10)
- TOP1 (DNA topoisomerase I)
- CASP6 (caspase 6)
- CYCS (cytochrome c, somatic)
- CASP8 (caspase 8)
- CASP2 (caspase 2)
- CASP9 (caspase 9)
- CASP1 (caspase 1)
- TOP2A (DNA topoisomerase II alpha)

Gene set: 11-keto-boswellic acid
Link: http://ctdbase.org/detail.go?type=chem&acc=C447943
